GTPase-dependent fusogenic activity
Bos taurus, Gene Ontology annotations

A GTPase activity that mediates the joining of two lipid bilayers to form a single membrane.

Identifier: GO:0140523
Synonyms: membrane fusion GTPase activity
Parent terms: is a GTPase activity; is a fusogenic activity
Aspect: molecular function
Evidence codes: IEA electronic annotation; ISS sequence or structural similarity

Genes annotated directly (2):
- ATL3 (atlastin GTPase 3): enables, IEA
- ATL1 (atlastin GTPase 1): enables, ISS; IEA
